Melanoma-associated antigen 1 (MAGEA1)
Therapeutic Target Database, clinical trial target

Gene: MAGEA1
Synonyms: Melanomaassociated antigen 1; MAGE1A; MAGE1 antigen; MAGE1; MAGE-1 antigen; Cancer/testis antigen 1.1; CT1.1; Antigen MZ2E; Antigen MZ2-E
Class: Melanoma associated antigen
Function: May inhibit notch intracellular domain (NICD) transactivation. May play a role in embryonal development and tumor transformation or aspects of tumor progression. Antigen recognized on a melanoma by autologous cytolytic T-lymphocytes. May be involved in transcriptional regulation through interaction with SNW1 and recruiting histone deactelyase HDAC1.

Drugs by highest clinical status
Phase 1/2: CAR-T cells targeting MAGE-A1 (car-t-cell-therapy)
Discontinued in Phase 2: Melanoma vaccine (ALVAC)
